Organism: Homo sapiens
Source: DSigDB
Evidence: approved drug, PubChem bioassay activity

Targets (107):
- STAT1 (signal transducer and activator of transcription 1)
- TP53 (tumor protein p53): Potency 7.9433 uM; Potency 9.659 uM; Potency 12.5893 uM; Potency 13.3332 uM
- PLK1 (polo like kinase 1): Potency 21.1923 uM
- SLC5A7 (solute carrier family 5 member 7)
- UBA2 (ubiquitin like modifier activating enzyme 2)
- MAPK1 (mitogen-activated protein kinase 1): IC50 0.196 uM
- BAZ2B (bromodomain adjacent to zinc finger domain 2B): Potency 50.1187 uM
- ADORA3 (adenosine A3 receptor): IC50 0.6389 uM
- NFKB1 (nuclear factor kappa B subunit 1)
- SIRT5 (sirtuin 5)
- USP2 (ubiquitin specific peptidase 2): Potency 3.1623 uM; Potency 5.2119 uM
- HPGD (15-hydroxyprostaglandin dehydrogenase): Potency 35.4813 uM
- CASP1 (caspase 1)
- BARD1 (BRCA1 associated RING domain 1)
- PRKN (parkin RBR E3 ubiquitin protein ligase): Potency 2.8184 uM
- HTR2C (5-hydroxytryptamine receptor 2C): IC50 4.6042 uM
- STAT3 (signal transducer and activator of transcription 3)
- TSHR (thyroid stimulating hormone receptor): Potency 2.1331 uM; Potency 10.0 uM
- CYP2C19 (cytochrome P450 family 2 subfamily C member 19): IC50 1.2265 uM
- ADORA2A (adenosine A2a receptor): IC50 1.6138 uM
- ERBB2 (erb-b2 receptor tyrosine kinase 2): IC50 3.3188 uM
- RAPGEF3 (Rap guanine nucleotide exchange factor 3): Potency 70.7946 uM
- ADRB2 (adrenoceptor beta 2)
- ESR1 (estrogen receptor 1): Potency 0.7743 uM; IC50 2.16156 uM; Ratio Potency (uM) 4.61196 uM
- PPME1 (protein phosphatase methylesterase 1)
- ALOX15 (arachidonate 15-lipoxygenase): Potency 5.0119 uM
- FYN (FYN proto-oncogene, Src family tyrosine kinase): IC50 3.478 uM
- EIF4G1 (eukaryotic translation initiation factor 4 gamma 1): Absolute IC50 17.9374 uM
- UBE2I (ubiquitin conjugating enzyme E2 I)
- MDM2 (MDM2 proto-oncogene)
- SAE1 (SUMO1 activating enzyme subunit 1)
- PPARG (peroxisome proliferator activated receptor gamma): Ratio Potency (uM) 54.9477 uM
- HSPA8 (heat shock protein family A (Hsp70) member 8): IC50 27.4 uM
- GMNN (geminin DNA replication inhibitor): Potency 0.92 uM; Potency 16.3601 uM
- PABPC1 (poly(A) binding protein cytoplasmic 1)
- VDR (vitamin D receptor): Potency 44.6684 uM
- KLF5 (KLF transcription factor 5)
- LCK (LCK proto-oncogene, Src family tyrosine kinase): IC50 2.4325 uM
- CYP1A2 (cytochrome P450 family 1 subfamily A member 2): IC50 1.3133 uM
- PAX8 (paired box 8): AC50_uM 3.3 uM
- ADAM10 (ADAM metallopeptidase domain 10)
- PLA2G7 (phospholipase A2 group VII)
- MRGPRX1 (MAS related GPR family member X1)
- TACR2 (tachykinin receptor 2): IC50 4.1392 uM
- CYP19A1 (cytochrome P450 family 19 subfamily A member 1): Potency 5.4316 uM; Potency 6.1131 uM; Potency 10.5909 uM
- CACNA1H (calcium voltage-gated channel subunit alpha1 H)
- ATG4B (autophagy related 4B cysteine peptidase)
- MAPK3 (mitogen-activated protein kinase 3): IC50 2.4844 uM
- NLRP3 (NLR family pyrin domain containing 3)
- NOD1 (nucleotide binding oligomerization domain containing 1)
- CFTR (CF transmembrane conductance regulator)
- FASN (fatty acid synthase): IC50 5.68 uM; IC50 7.79 uM
- HTT (huntingtin): Potency 5.6234 uM
- RORC (RAR related orphan receptor C): Potency 1.0591 uM
- SUMO1 (small ubiquitin like modifier 1): IC50_Mean 5.63 uM
- PTGS2 (prostaglandin-endoperoxide synthase 2): IC50 0.6443 uM
- NLRP1 (NLR family pyrin domain containing 1)
- DRD1 (dopamine receptor D1)
- BRCA1 (BRCA1 DNA repair associated)
- PRNP (prion protein (Kanno blood group))
- GALK1 (galactokinase 1): Potency 21.1143 uM
- THRB (thyroid hormone receptor beta): Potency 44.6684 uM
- NR2E3 (nuclear receptor subfamily 2 group E member 3)
- MCL1 (MCL1 apoptosis regulator, BCL2 family member): Absolute IC50 0.86 uM; IC50 14.8332 uM
- KAT2A (lysine acetyltransferase 2A): Potency 12.5893 uM
- POLB (DNA polymerase beta): Potency 28.1838 uM
- ACHE (acetylcholinesterase (Yt blood group)): IC50 3.0149 uM
- CASP6 (caspase 6)
- NPY1R (neuropeptide Y receptor Y1): EC50 9.796 uM
- MAPK14 (mitogen-activated protein kinase 14): IC50 0.0876 uM
- ADRA2A (adrenoceptor alpha 2A): IC50 5.4965 uM
- PPARD (peroxisome proliferator activated receptor delta): Potency 21.8216 uM; Ratio Potency (uM) 61.5015 uM
- HTR2B (5-hydroxytryptamine receptor 2B): IC50 5.6947 uM
- SLC6A3 (solute carrier family 6 member 3)
- SLC12A5 (solute carrier family 12 member 5)
- ALOX15B (arachidonate 15-lipoxygenase type B): Potency 10.0 uM
- TBXAS1 (thromboxane A synthase 1): IC50 3.087 uM
- VCP (valosin containing protein): IC50 5.488 uM
- ADRA2C (adrenoceptor alpha 2C): IC50 6.9754 uM
- SUMO2 (small ubiquitin like modifier 2): IC50_Mean 8.49 uM; IC50_Mean 15.8 uM
- USP1 (ubiquitin specific peptidase 1): Potency 31.6228 uM; Potency 79.4328 uM
- ESR2 (estrogen receptor 2)
- NFE2L2 (NFE2 like bZIP transcription factor 2): Potency 6.859 uM; Potency 14.581 uM
- MITF (melanocyte inducing transcription factor)
- SMAD3 (SMAD family member 3): Potency 5.6234 uM
- HCRTR1 (hypocretin receptor 1)
- KCNQ1 (potassium voltage-gated channel subfamily Q member 1)
- MDM4 (MDM4 regulator of p53)
- SLC6A4 (solute carrier family 6 member 4): IC50 4.3494 uM
- PLA2G1B (phospholipase A2 group IB)
- EIF4H (eukaryotic translation initiation factor 4H)
- STK33 (serine/threonine kinase 33)
- POLH (DNA polymerase eta): Potency 44.6684 uM
- EGFR (epidermal growth factor receptor): IC50 0.7486 uM
- PAFAH2 (platelet activating factor acetylhydrolase 2)
- HSPB1 (heat shock protein family B (small) member 1): Ratio Potency (uM) 13.8022 uM; Ratio Potency (uM) 14.3957 uM; Ratio Potency (uM) 52.3463 uM
- IDH1 (isocitrate dehydrogenase (NADP(+)) 1): Potency 5.8048 uM
- PTGER2 (prostaglandin E receptor 2)
- MC4R (melanocortin 4 receptor)
- RAPGEF4 (Rap guanine nucleotide exchange factor 4): Potency 31.6228 uM
- AR (androgen receptor): Potency 1.7376 uM; Potency 2.1624 uM; Potency 5.4483 uM; AR Potency (uM) 6.70808 uM
- CYP3A4 (cytochrome P450 family 3 subfamily A member 4): Potency 15.8489 uM
- TDP1 (tyrosyl-DNA phosphodiesterase 1): Potency 2.5929 uM; Potency 3.2643 uM; Potency 4.2172 uM; Potency 4.7318 uM
- NPY2R (neuropeptide Y receptor Y2)
- PPP1CA (protein phosphatase 1 catalytic subunit alpha)
- MAPT (microtubule associated protein tau): Potency 19.9526 uM
- HSP90AA1 (heat shock protein 90 alpha family class A member 1): AC50_uM 0.77 uM

Compound: hexachlorophene
